microRNA set: GO0004693 cyclin dependent protein kinase activity
Species: Mus musculus
Database: miEAA, miRWalk GO mature

microRNAs (12):
- mmu-miR-103-3p
- mmu-miR-124-3p
- mmu-mir-137
- mmu-miR-149-5p
- mmu-miR-15a-5p
- mmu-miR-195a-5p
- mmu-miR-1a-3p
- mmu-miR-26a-5p
- mmu-miR-30e-5p
- mmu-miR-340-5p
- mmu-miR-425-5p
- mmu-miR-9-5p
